Organism: Homo sapiens
Source: LncTarD

Positively regulated targets (6):
- CDK4 (cyclin dependent kinase 4): Renal cell carcinoma, cell proliferation(+);cell invasion(+);cell migration(+); PMID 33215419
- vimentin: Renal cell carcinoma, cell proliferation(+);cell invasion(+);cell migration(+); PMID 33215419
- Cyclin D: Renal cell carcinoma, cell proliferation(+);cell invasion(+);cell migration(+); PMID 33215419
- GPR39 (G protein-coupled receptor 39): Hepatocellular carcinoma, ceRNA(miR-1914), cell proliferation(+);colony formation(+);cell cycle(+);PI3K/AKT signaling pathway(+);apoptosis process(-); PMID 31576658
- N-cadherin: Renal cell carcinoma, cell proliferation(+);cell invasion(+);cell migration(+); PMID 33215419
- Cyclin E: Renal cell carcinoma, cell proliferation(+);cell invasion(+);cell migration(+); PMID 33215419

Negatively regulated targets (2):
- CDKN1A (cyclin dependent kinase inhibitor 1A): Esophagus squamous cell carcinoma, histone modification, cell proliferation(+); PMID 30215547
- E-cadherin: Renal cell carcinoma, cell proliferation(+);cell invasion(+);cell migration(+); PMID 33215419

Targets, other relation (1):
- EZH2 (enhancer of zeste 2 polycomb repressive complex 2 subunit): Esophagus squamous cell carcinoma, interact with protein, cell proliferation(+); PMID 30215547

Regulator (lncRNA or gene): DUXAP10 (double homeobox A pseudogene 10)
